Organism: Mus musculus
Source: CellMarker 2.0
Tissue: Blood
Condition: normal

Marker genes (3):
- Cd4 (CD4 antigen): experiment (PMID 34923570)
- Cxcr5 (C-X-C motif chemokine receptor 5): experiment (PMID 34923570)
- Icos (inducible T cell co-stimulator): experiment (PMID 34923570)

Cell type: T follicular helper(Tfh) cell, Blood
Cell Ontology: CL:0002038
Papers: Heterologous prime-boost immunizations with chimpanzee adenoviral vectors elicit potent and protective immunity against SARS-CoV-2 infection. Cell discovery 2021 (PMID 34923570)
